# N-terminal protein amino acid modification

Organism: Escherichia coli K-12
Source: Gene Ontology annotations
Aspect: biological process
Evidence codes: IDA direct assay

The alteration of the N-terminal amino acid residue in a protein.

Genes annotated directly (1):
- def (peptide deformylase): acts upstream of or within, IDA PMID:9374870

Further genes annotated to more specific terms (1):
- prmA (ribosomal protein L11 methyltransferase)

Identifier: GO:0031365
Parent terms: is a protein modification process
Child terms with annotated genes: N-terminal peptidyl-alanine trimethylation (1)
